# tanning

Organism: Homo sapiens
Source: Harmonizome dataset GAD Gene-Disease Associations
Set type: disease
Association: gene-disease associations curated from genetic association studies
Measurement: genetic association by data aggregation from genome-wide association and other genetic association studies

Genes (7):
EXOC2, GRM5, MC1R, PPARGC1B, PRDM15, SLC45A2, TYR
